Organism: Homo sapiens
Source: Enrichr library PFOCR Pathways 2023
Set type: genes read from a pathway figure of a published paper
Resource: https://pfocr.wikipathways.org/

Genes (9):
- TRADD (TNFRSF1A associated via death domain)
- FADD (Fas associated via death domain)
- BAD (BCL2 associated agonist of cell death)
- TRAF2 (TNF receptor associated factor 2)
- TNF (tumor necrosis factor)
- BID (BH3 interacting domain death agonist)
- XIAP (X-linked inhibitor of apoptosis)
- APP (amyloid beta precursor protein)
- RELA (RELA proto-oncogene, NF-kB subunit)

Gene set: PMC2277498 F3
Study: PMC2277498
